microRNA set: zygote asymmetric cell division (GO:0010070)
Species: Homo sapiens
Database: miEAA, GO Annotations indirect mature

microRNAs (1):
hsa-miR-128-3p
